Set: mitochondrial gene expression (GO:0140053)
Species: Caenorhabditis elegans
Database: WormEnrichr library GO Biological Process GeneRIF
Set type: genes linked to the term through PubMed papers that mention both

Genes (33):
phb-1, tald-1, cebp-2, nhr-49, atad-3, daf-16, vdac-1, sar-1, ced-4, ced-9, fpn-1.1, agxt-1, fmo-2, clk-1, atfs-1, ceh-23, pals-39, sek-3, mttu-1, mtcu-1, pmk-3, dlk-1, atf-7, ced-3, pck-1,
hlh-30, pdr-1, mtcu-2, egl-1, aak-2, mdt-15, pyk-1, cep-1
